PMC4496176-oncotarget-06-8687-s003.xls-breast Down-Regulated-03440 Homologous Recombination 22
Homo sapiens, Enrichr library Rummagene signatures

Study: PMC4496176
Set type: gene sets mined from supplementary tables of open-access papers
Resource: https://rummagene.com/

Labelled down (12):
CDX2, EGR3, FOXF2, FOXP3, NKX2-1, POU3F2, RFX1, SRY, STAT6, TAL1, TCF4, ZIC1
